# cartilage condensation

Organism: Xenopus laevis
Source: Gene Ontology annotations
Aspect: biological process
Evidence codes: IMP mutant phenotype

The condensation of mesenchymal cells that have been committed to differentiate into chondrocytes.

Genes annotated directly (1):
- ctnnb1.L (catenin beta 1 L homeolog): acts upstream of or within, IMP PMID:17202865

Identifier: GO:0001502
Parent terms: is a cell aggregation; part of skeletal system morphogenesis; part of cartilage development
